Organism: Homo sapiens
Source: Human Phenotype Ontology gene annotations

Genes with this phenotype in their diseases (8):
- EXT1 (exostosin glycosyltransferase 1): Multiple osteochondromas (ORPHA:321, frequent)
- EXT2 (exostosin glycosyltransferase 2): Multiple osteochondromas (ORPHA:321, frequent)
- FGFR1 (fibroblast growth factor receptor 1): Encephalocraniocutaneous lipomatosis (ORPHA:2396, occasional)
- IDH1 (isocitrate dehydrogenase (NADP(+)) 1): Ollier disease (ORPHA:296, very frequent)
- IDH2 (isocitrate dehydrogenase (NADP(+)) 2): Ollier disease (ORPHA:296, very frequent)
- KRAS (KRas proto-oncogene, GTPase): Encephalocraniocutaneous lipomatosis (ORPHA:2396, occasional)
- PTH1R (parathyroid hormone 1 receptor): Ollier disease (ORPHA:296, very frequent)
- TRAPPC2 (trafficking protein particle complex subunit 2): Spondyloepiphyseal dysplasia tarda (ORPHA:93284, frequent)

Further genes annotated to more specific terms (41):
ENPP1 F8 PTPN11 ZBTB20 PEX2 HGD MGP POLR1C STEEP1 PUF60 FLNB UBA1 MAD1L1 FGFR2 HLA-B EDN1 KDM2B TNFRSF11B POLR1B COL2A1 ANKH TCTN3 SIX3 SLC26A2 ABCC6
PLCB4 LBR PTCH1 TCOF1 HS2ST1 POLR1D TGIF1 TWIST1 NSD2 ZNF462 CACHD1 FGFR3 DDR2 PEX5 GNAI3 DHX30

Phenotype: Abnormal cartilage morphology
Any morphological abnormality of cartilage.
Identifier: HP:0002763
Synonyms: Abnormal shape of cartilage; Abnormality of cartilage morphology
Parent terms: is a Abnormal skeletal morphology
Child terms with annotated genes: Multiple enchondromatosis (10); Abnormal cartilage collagen (1); Abnormal chondrocyte morphology (2); Calcification of cartilage (12); Chondritis (1); Cartilage destruction (4); Abnormal external ear cartilage morphology (14); Abnormality nasal septum cartilage morphology (4); Abnormal cricoid cartilage morphology (1)
